Organism: Rattus norvegicus
Source: Gene Ontology annotations
Aspect: cellular component
Evidence codes: IDA direct assay; IEA electronic annotation; ISO sequence orthology

Genes annotated directly (2):
- Inha: part of, IDA PMID:8994390; IEA; ISO
- Inhba: part of, IDA PMID:8994390; IEA; ISO

GO term: inhibin A complex
Heterodimeric hormone composed of an inhibin alpha subunit complexed with an inhibin beta-A subunit.
Identifier: GO:0043512
Parent terms: is a inhibin complex
